Gene group: Peptidase family m24 (M24)
Species: Drosophila melanogaster
Database: FlyBase gene groups
Identifier: FBgg0001524
Child terms with annotated genes: M24 non-peptidase homologs (M24-NPH) (4); M24 metalloexopeptidases (M24P) (6)

M24 non-peptidase homologs (M24-NPH) (4):
- CG10576 (uncharacterized protein)
- CG32454 (uncharacterized protein)
- CG6225 (uncharacterized protein)
- dre4 (dre4)

M24 metalloexopeptidases (M24P) (6):
- ApepP (Aminopeptidase P)
- CG13630 (uncharacterized protein)
- CG5188 (uncharacterized protein)
- CG9581 (uncharacterized protein)
- Dip-C (Dipeptidase C)
- und (uninitiated)
